RAG1 (recombination activating 1)
Homo sapiens, ChEA3 tissue library, cervix

Content: genes co-expressed with the factor in samples of this tissue

Co-expressed genes (300):
C18orf54, MBOAT2, CAMK2N1, SUGCT, EVA1A, ARL6, STEAP1, FAM3C, EXOC5, SPIN1, TBX18, FAM3C2P, CAV1, TRNP1, TFPI2, STEAP1B, ALKBH8, MATN3, ELOVL4, RGS20, APCDD1L, SLC26A7, BEX1, BNC1, MAGEE1,
RPL7AP28, FBXL21P, SERPINB7, ZNF730, CAV2, PPP1R14C, PREP, CTD-2623N2.3, RBM46, CYGB, MAP4K4, RAB38, RPSAP52, IFT52, PI4K2B, PFN2, ARL4C, DCBLD2, MYH16, ARHGAP29, LAMC2, ALDH1A3, TRAPPC6B, BEX2, KATNAL1,
PCDHAC1, ZBED2, PTBP3, ZNF658B, RPS26P4, ALCAM, PPP4R4, FLRT3, BNIP3P17, CORO1C, NET1, WIF1, RSPO4, PLPPR5, PRNP, CDK15, NTM, ZNF518B, C14orf39, NAA20, ELK3, ELAVL2, INSYN2B, CGGBP1, ZNF878,
KPNA3, ARHGEF35, VSTM2L, RP11-402P6.12, PTHLH, CDHR1, MAJIN, ADGRF4, ARB2BP, GPR87, CDH3, COL22A1, RP11-478C6.6, GABRA5, ITGB6, ZNF658, INPP4B, KDF1, GALNT3, ASAP2, CYP24A1, FGF5, CGB8, S100A14, PNLIPRP3,
CDC50B, GCK, RP11-761N21.2, UAP1, CTSV, NHLRC1, ASIC2, COL17A1, DSTN, GCNT1, CYP2J2, MANEA, YWHAQ, KCNQ5, VEGFC, ZNF732, AC087762.1, F3, MRPL30P1, LAMA3, GINS1, OR2W3, PAK2, ARSI, RIPPLY2,
EFNB2, PCNPP3, FGFBP1, YWHAZ, C1orf116, QRFPR, PCNP, NAA50, AD000091.3, TSPAN1, GPR19, STK24P1, S100A2, ZNF625-ZNF20, CD2AP, CPNE3, HSPE1P3, MYO1B, SH3YL1, CUL2, KAT14, CPNE4, ZNF560, ZNF354C, TRAM1L1,
GYG1P1, NDFIP2, COPS8, CNTNAP3P2, GS1-44D20.1, GRIP1, ITGA6, HMGA1P1, GPAT2, SLC66A1LP, KLF7, AIDA, IGF2BP2, OVOL2, SLITRK6, HMGA2, ACTR2, EDARADD, RMI1, RPL29P19, RADX, RAB22A, CCIN, DENR, ACTG1P11,
ACTG1P2, AFAP1L2, TRPC1, ITCH, YWHAB, DCK, ZNF879, TGFA, CCDC8, MOB3B, LNX2, ESX1, RP11-83M16.3, HMGN2P31, PTPRZ1, LHX1, CAP1, TIGD4, SERPINB5, BCRP4, PALM2AKAP2, PCDHA11, CGB7, MCC, ACTBL2,
HTR7, EPCAM, LIG4, BLCAP, RAP2A, ZNF443, ANKRD20A10P, CDC42EP5, EMB, P2RY2, LHX6, GPR180, HCG4, SPCS3, PCDHGC5, TTLL11, ALOXE3, SH2D5, BNIP3P4, TP63, CST6, SCOC, PPP2R5E, MACROH2A2, PHYHIPL,
GPR150, GOLT1A, CNTN1, GSK3B, REEP3, HOXA2, KRT19P1, GYG1P3, MRGPRX3, LRATD1, EPHB2, BMAL2, CTAGE8, OCIAD2, C7orf57, PSPC1P2, PPIAP9, TMBIM1, AMIGO2, PRR18, PRKCQ, CD109, AP3S1, PAPOLA, NETO1,
FHOD3, HERC3, LL0XNC01-221F2.2, CDS1, CLDN12, B3GALNT1, CDC42, IGFBPL1, AC079776.4, IGKV1OR-2, TUBAL3, EIF5A2, IRF6, NRCAM, EEF1A1P1, SORCS3, FDX1P1, RBM11, BIVM-ERCC5, CPOX, XDH, RP11-420K14.3, MTMR6, CTCFL, DKK1,
UBE2K, MICAL2, EMP1, WDFY1, RP11-1365D11.1, ARF6, ENOPH1, HNRNPA1P8, GALNT14, FKBP1A, POLR3F, GSTCD, IL17D, THBS1, SYT1, HSD17B3, NPBWR1, SERTAD4, LRRC8C, TMEM171, CTNND1, ARSJ, VN1R83P, SLC2A9, SOX9
